newly molted young adult hermaphrodite Ce
Caenorhabditis elegans, WormBase development annotations

At 20 Centigrade: 0-24 hours after L4-adult molt.

Identifier: WBls:0000063
Parent terms: is a occurrent; is a C. elegans life stage occurring during adulthood; part of adult hermaphrodite Ce

Genes expressed at this stage (29):
- exc-7 (RRM domain-containing protein): WBPaper00058767
- ZC506.1 (alpha-1,2-Mannosidase): WBPaper00062528
- cyb-1 (G2/mitotic-specific cyclin-B1): WBPaper00051501
- calu-1 (EF-hand domain-containing protein;Reticulocalbin-3): WBPaper00065201
- cisd-1 (CDGSH iron-sulfur domain-containing protein 2 homologue;Iron-binding zinc finger CDGSH type domain-containing protein): WBPaper00054223
- exo-3 (DNA-(apurinic or apyrimidinic site) endonuclease;exodeoxyribonuclease III): WBPaper00055664
- cht-5 (Glycoside hydrolase family 19 catalytic domain-containing protein): WBPaper00013158
- hsp-17 (SHSP domain-containing protein): WBPaper00060685
- sygl-1 (Ecdysone-induced protein 74EF): WBPaper00053452
- set-25 (Histone-lysine N-methyltransferase set-25): WBPaper00064543
- hsf-1 (Heat shock transcription factor hsf-1): WBPaper00040870; WBPaper00050199
- rml-3 (dTDP-4-dehydrorhamnose 3,5-epimerase): WBPaper00066191
- hrde-2 (Protein hrde-2): WBPaper00059606
- hpx-2 (Heme peroxidase 2 light chain): WBPaper00056090
- cdc-25.3 (M-phase inducer phosphatase cdc-25.3): WBPaper00051389
- sups-1 (SUppressor of Pkc-3 (pkc-3) Sterility): WBPaper00059266
- anc-1 (Calponin-homology (CH) domain-containing protein;KASH domain-containing protein;Nuclear anchorage protein 1): WBPaper00048715
- ZK1128.7 (SHSP domain-containing protein): WBPaper00060685
- nhr-85 (Nuclear hormone receptor family member nhr-85): WBPaper00066094
- amph-1 (Amphiphysin): WBPaper00048715
- lst-1 (Lateral signaling target 1 protein): WBPaper00053452
- aak-2 (5'-AMP-activated protein kinase catalytic subunit alpha-2): WBPaper00055337
- fkh-8 (Forkhead box protein pes-1): WBPaper00065747
- nhr-23 (Nuclear hormone receptor family member nhr-23): WBPaper00066055
- rib-1 (Exostosin-1 homolog): WBPaper00050624
- cyb-3 (G2/mitotic-specific cyclin-B3): WBPaper00051501
- rad-23 (UV excision repair protein RAD23): WBPaper00048699
- apn-1 (Apurinic-apyrimidinic endonuclease): WBPaper00055664
- tbp-1 (TATA-box-binding protein): WBPaper00055938
